Phenotype: metal resistance: decreased (cobalt(2+))
Species: Candida albicans SC5314
Database: Candida Genome Database phenotype annotations
Parent terms: is a metal resistance: decreased

Genes whose perturbation gives this phenotype (2):
- TFP1 (H(+)-transporting V1 sector ATPase subunit A): null, homozygous diploid, classical genetics PMID:25220074
- RAS1 (Ras family GTPase): null, homozygous diploid, classical genetics PMID:19788542
